HS821T BONE
Homo sapiens, Enrichr library Cancer Cell Line Encyclopedia

Set type: genes highly expressed in a cancer cell line relative to other lines
Resource: https://portals.broadinstitute.org/ccle/home

Genes (145):
ABI3BP, ACAN, ADAMTS2, AK5, ALDH1L2, APBA1, ARHGAP24, ARSB, ASPN, B3GALT2, BARX1, BGN, BMP1, C5orf46, CALHM5, CCDC102B, CCDC81, CCN4, CCN5, CCN6, CDH8, CFAP157, CHSY3, CLEC3B, CMKLR1,
CMKLR2, COL14A1, COL15A1, COL5A3, COL6A2, COX7A1, COXFA4L2, CRHBP, CTAGE1, CYGB, DCN, DNAI3, ECM2, EDIL3, EDNRA, EGFLAM, ELN, FAP, FBLN2, FGF1, FIBIN, FMO2, FMOD, FOXC2, FXYD1,
GALNT15, GGT5, GLDN, HAPLN3, HECW2, HEYL, HSPB2, HSPB3, IL26, IL33R, INKA2, IRAG1, ITGA11, ITGBL1, ITIH5, KCNE4, KCNMB1, KCTD10, KCTD16, KRTAP1-5, LIMS2, LMOD1, LOC100505498, LOC100506343, LOC100507165,
LOC100507632, LOC152742, LOC283143, LRP1, LRRC32, LTBP1, MBNL1-AS1, MEDAG, MGAM, MKX, MOCS1, MYOCD, NEGR1, NOTCH3, NTRK2, OLFM2, OLFML1, OLFML2B, OPN4, P4HA3, PALMD, PAPPA2, PCDH18, PDCD1LG2, PDE3A,
PDGFRB, PEAK1, PI16, PKD1, PLA2G5, PLAC9, PLPPR4, PLXNA3, POSTN, PRELP, PRKG1, PRR16, PRRX2, PTCHD4, RARB, RCN3, RPTN, RTN4RL1, SBSPON, SCGB3A2, SCRG1, SCUBE3, SFTA1P, SGCD, SGCG,
SIX2, SLC12A4, SLC38A4, SLC4A4, SMAD5-AS1, SPATA18, STAT1, STAT4, STK32B, SULF1, TBX15, TLR4, TMEM119, TRPC4, TRPC6, VCAM1, VSIR, WFDC1, XK, ZNF469
